Gene set: GSG2
Species: Homo sapiens
Database: Enrichr library BioPlex 2017
Set type: proteins that physically interact with the named protein or belong to its complex
Resource: http://bioplex.hms.harvard.edu/

Genes (12):
- IL17RA (interleukin 17 receptor A)
- P4HA3 (prolyl 4-hydroxylase subunit alpha 3)
- TNFRSF19 (TNF receptor superfamily member 19)
- THBS3 (thrombospondin 3)
- EEF1D (eukaryotic translation elongation factor 1 delta)
- RBM4B (RNA binding motif protein 4B)
- LRP1 (LDL receptor related protein 1)
- APP (amyloid beta precursor protein)
- SIRT6 (sirtuin 6)
- RPL28 (ribosomal protein L28)
- ZNF324B (zinc finger protein 324B)
- ZNF169 (zinc finger protein 169)
